# inositol 1,4,5-trisphosphate-gated calcium channel activity

Organism: Homo sapiens
Source: Gene Ontology annotations
Aspect: molecular function
Evidence codes: IBA biological aspect of ancestor; IDA direct assay; IEA electronic annotation; IMP mutant phenotype; ISS sequence or structural similarity; TAS traceable author statement

Enables the transmembrane transfer of a calcium ion by a channel that opens when inositol 1,4,5-trisphosphate (IP3) has been bound by the channel complex or one of its constituent parts.

Genes annotated directly (3):
- ITPR2 (inositol 1,4,5-trisphosphate receptor type 2): enables, TAS PMID:8081734; IEA; ISS (occurs in regular ventricular cardiac myocyte); ISS; 1 more
- ITPR1 (inositol 1,4,5-trisphosphate receptor type 1): enables, IDA (part of release of sequestered calcium ion into cytosol; has input calcium(2+); has output calcium(2+)) PMID:10620513; IMP PMID:27108797; IDA PMID:36376291; TAS PMID:8648241; 3 more
- ITPR3 (inositol 1,4,5-trisphosphate receptor type 3): enables, IDA (part of platelet activation) PMID:10828023; IDA PMID:30013099; IDA PMID:37898605; IEA; 2 more

Identifier: GO:0005220
Synonyms: inositol 1,4,5-trisphosphate-sensitive calcium-release channel activity; inositol-1,4,5-trisphosphate receptor activity; InsP3 receptor; IP3 receptor activity
Parent terms: is a intracellularly gated calcium channel activity
Child terms with annotated genes: inositol 1,4,5-trisphosphate receptor activity involved in regulation of postsynaptic cytosolic calcium levels (1)
